Organism: Homo sapiens
Source: GTRD 20.06 (part 1 of 3)
Method: at least one ChIP-seq meta-cluster of the factor in the promoter, -1000 to +100 bp from the transcription start site

Bound genes (7877):
A1CF, A2M, AADACP1, AADAT, AAGAB, AARS2, AASDH, AATBC, AATF, ABALON, ABCA1, ABCA10, ABCA15P, ABCA17P, ABCA3, ABCA4, ABCB10, ABCB6, ABCB9, ABCC2, ABCC3, ABCC4, ABCC6, ABCC6P2, ABCD1,
ABCD3, ABCD4, ABCF1, ABCF2, ABCG1, ABHD11, ABHD12, ABHD13, ABHD14B, ABHD17B, ABHD2, ABI2, ABITRAM, ABLIM1, ABLIM3, ABR, ABT1, ABTB2, AC002128.2, AC002553.1, AC004069.1, AC004233.1, AC004233.2, AC004817.3, AC004825.2,
AC004832.4, AC004908.2, AC005154.4, AC005224.1, AC005229.4, AC005256.1, AC005280.1, AC005288.1, AC005332.4, AC005540.1, AC005625.1, AC005632.3, AC005696.1, AC005823.2, AC005828.4, AC005920.1, AC005920.4, AC005921.2, AC005972.1, AC005972.3, AC006116.5, AC006449.2, AC007250.1, AC007383.3, AC007403.1,
AC007638.1, AC007655.1, AC007663.3, AC007731.3, AC007780.1, AC007993.2, AC008121.2, AC008250.1, AC008440.3, AC008443.4, AC008572.1, AC008592.2, AC008686.1, AC008738.6, AC008750.5, AC009087.1, AC009093.4, AC009126.1, AC009133.4, AC009269.5, AC009560.1, AC009720.1, AC009812.1, AC009961.1, AC010198.1,
AC010205.1, AC010319.3, AC010327.5, AC010333.3, AC010336.1, AC010504.1, AC010654.1, AC010735.2, AC010761.5, AC010907.2, AC010976.1, AC010997.3, AC011005.4, AC011374.1, AC011445.2, AC011450.1, AC011462.2, AC011466.1, AC011586.1, AC011815.1, AC012358.3, AC012409.1, AC012485.1, AC012506.2, AC012615.1,
AC012676.3, AC013546.1, AC013549.3, AC013565.3, AC013762.1, AC015802.5, AC015813.1, AC015819.2, AC015849.2, AC015912.1, AC015912.3, AC015917.2, AC015936.2, AC016257.1, AC016405.2, AC016738.1, AC016773.1, AC017083.1, AC018521.2, AC018653.1, AC019080.5, AC019197.1, AC020656.1, AC020891.2, AC020931.1,
AC020978.4, AC021016.3, AC021594.2, AC021785.1, AC022146.2, AC022336.2, AC022400.4, AC022498.1, AC022509.4, AC022511.1, AC022613.2, AC022784.3, AC022784.6, AC023137.1, AC023906.3, AC024581.1, AC025048.1, AC025165.4, AC025165.5, AC025259.1, AC025271.3, AC025283.2, AC025465.1, AC026202.2, AC026202.3,
AC026401.1, AC026461.3, AC026765.2, AC026803.2, AC027031.2, AC027277.2, AC027601.3, AC034232.2, AC048341.2, AC051619.8, AC055717.2, AC062004.1, AC063962.1, AC064807.3, AC067750.1, AC068205.2, AC068675.1, AC068724.1, AC068831.6, AC068888.2, AC069213.1, AC073046.1, AC073263.2, AC073283.2, AC073389.1,
AC073655.1, AC073842.2, AC073957.1, AC074286.1, AC074327.1, AC078850.2, AC078880.1, AC078962.3, AC079305.1, AC079305.3, AC079336.1, AC080013.5, AC083843.2, AC083880.1, AC083900.1, AC084018.1, AC084018.2, AC084781.2, AC084871.1, AC087239.1, AC087289.2, AC087521.3, AC087612.1, AC087749.2, AC087854.1,
AC090229.1, AC090607.5, AC090844.2, AC091045.1, AC091053.2, AC091212.1, AC091965.1, AC091979.2, AC092431.1, AC092468.1, AC092687.1, AC092720.1, AC092941.2, AC092944.1, AC093072.1, AC093512.1, AC093627.3, AC093642.1, AC093904.1, AC096920.1, AC097641.2, AC098934.4, AC099508.2, AC099524.1, AC099541.1,
AC100778.3, AC100830.3, AC103724.3, AC103843.1, AC103952.1, AC104135.1, AC104461.1, AC104662.2, AC104695.4, AC104985.2, AC105271.1, AC105429.1, AC106028.2, AC107884.2, AC108134.2, AC108136.1, AC109597.2, AC111149.2, AC111182.1, AC113146.1, AC114401.1, AC114730.1, AC114803.1, AC114956.3, AC116025.2,
AC116036.2, AC116667.1, AC117394.2, AC118553.1, AC118658.1, AC120498.9, AC123595.2, AC124067.4, AC124276.1, AC124861.1, AC125494.1, AC125603.3, AC126763.1, AC126773.6, AC128709.3, AC131254.2, AC131391.1, AC132217.1, AC133106.1, AC133550.3, AC133552.5, AC133919.2, AC135050.5, AC137590.2, AC137630.3,
AC139530.1, AC140118.1, AC145124.1, AC145207.7, AC145285.2, AC145285.3, AC147067.1, AC242426.2, AC242426.3, AC243585.2, AC245014.1, AC245014.3, AC245052.1, AC245519.1, AC254629.1, AC254633.1, ACAA1, ACACA, ACACB, ACAD10, ACAD9, ACADM, ACADS, ACADSB, ACBD4,
ACBD7, ACE2, ACE2-DT, ACIN1, ACKR2, ACLY, ACO1, ACOT13, ACOT6, ACOT7, ACOT9, ACOX1, ACOX2, ACOX3, ACP1, ACP2, ACSF2, ACSF3, ACSL3, ACSL4, ACSL5, ACSL6, ACSL6-AS1, ACSM1, ACSM2B,
ACSM3, ACSS1, ACSS2, ACSS3, ACTB, ACTG1, ACTG1P25, ACTL6B, ACTN1, ACTR1A, ACTR2, ACTR6, ACVR1, ACY1, ACYP2, AD000671.3, ADAM11, ADAM17, ADAM22, ADAM28, ADAMTS7P4, ADAMTSL5, ADAP1, ADAP2, ADAR,
ADAT1, ADCK1, ADCY10, ADCY6, ADCY6-DT, ADCY9, ADD3, ADGRA3, ADGRB3, ADGRG1, ADGRG3, ADGRG6, ADGRL1, ADH4, ADHFE1, ADIPOR2, ADM, ADNP, ADPGK, ADPRHL1, ADPRM, ADPRS, ADRA1D, ADRA2B, ADRA2C,
ADRM1, ADSL, ADSS1, AEBP2, AF111167.1, AF111169.2, AFG3L2, AFM, AFP, AFTPH, AGAP1, AGAP1-IT1, AGAP11, AGAP3, AGFG1, AGGF1, AGK, AGK-DT, AGMAT, AGO2, AGPS, AGPS-DT, AGT, AGXT, AHCTF1,
AHCY, AHCYL1, AHSG, AIDA, AIFM2, AIG1, AIMP2, AIRIM, AJ009632.2, AJAP1, AJUBA, AK3, AK5, AK6, AK9, AKAIN1, AKAP1, AKAP1-DT, AKAP10, AKAP11, AKAP19, AKAP2, AKAP7, AKIRIN2, AKR1A1,
AKR1B10, AKR1C1, AKR1C3, AKR1C4, AKR1D1, AL008718.2, AL021878.2, AL023806.1, AL031118.1, AL031123.2, AL031274.1, AL031665.2, AL033528.2, AL034349.1, AL034428.1, AL034548.1, AL035427.1, AL049536.1, AL049612.1, AL050320.1, AL078587.1, AL080276.2, AL109933.1, AL117332.1, AL117335.1,
AL117378.2, AL117379.1, AL118558.3, AL121820.2, AL132711.1, AL132712.1, AL132857.1, AL133396.2, AL133410.1, AL133481.1, AL136115.1, AL136141.1, AL136164.4, AL136376.1, AL136985.2, AL137060.3, AL137802.2, AL137856.1, AL138762.1, AL138831.1, AL138831.2, AL139099.4, AL139120.1, AL139230.1, AL139383.1,
AL139412.1, AL157371.1, AL157400.3, AL157400.5, AL157813.1, AL158152.2, AL160035.1, AL161729.1, AL161937.1, AL161938.1, AL162591.2, AL162595.2, AL163953.1, AL353622.2, AL353708.3, AL353747.2, AL353771.1, AL354861.3, AL354892.1, AL354892.2, AL354919.1, AL355075.4, AL355303.1, AL355472.2, AL355472.3,
AL355482.1, AL355803.1, AL355834.1, AL355870.1, AL356309.1, AL356310.1, AL356488.2, AL356652.1, AL357033.3, AL357314.1, AL358115.1, AL358613.2, AL358933.1, AL359182.1, AL359258.2, AL359682.1, AL359710.1, AL359880.1, AL360012.1, AL360268.1, AL360268.2, AL365356.4, AL390066.1, AL390294.1, AL392046.1,
AL449266.1, AL450468.2, AL451085.1, AL451137.2, AL512791.1, AL513165.1, AL513320.1, AL589990.1, AL591167.1, AL592402.1, AL596094.1, AL606970.1, AL627171.1, AL645608.1, AL645939.4, AL662844.4, AL691482.3, AL731684.1, AL807740.1, AL807752.2, AL807757.2, AL928921.1, ALAD, ALAS1, ALB,
ALCAM, ALDH1A2, ALDH1L1, ALDH1L1-AS2, ALDH2, ALDH3A2, ALDH3B1, ALDH6A1, ALDH7A1, ALDH9A1, ALDOA, ALDOC, ALG1, ALG10, ALG10B, ALG11, ALG13, ALG1L1P, ALG1L9P, ALG3, ALG5, ALG8, ALKBH1, ALKBH2, ALKBH3-AS1,
ALKBH4, ALMS1P1, ALOX12P2, ALOXE3, ALPK2, ALS2, ALYREF, AMACR, AMBP, AMBRA1, AMD1, AMDHD1, AMDHD2, AMN1, AMN1-AS1, AMOTL2, AMPD2, AMPD3, ANAPC11, ANAPC13, ANAPC15, ANAPC2, ANAPC4, ANG, ANGEL1,
ANGPTL1, ANGPTL8, ANKEF1, ANKFY1, ANKLE2, ANKRD1, ANKRD11, ANKRD12, ANKRD13A, ANKRD13D, ANKRD16, ANKRD19P, ANKRD2, ANKRD20A5P, ANKRD24, ANKRD34C-AS1, ANKRD36, ANKRD36B, ANKRD40, ANKRD46, ANKRD50, ANKRD55, ANKRD65, ANKRD9, ANKS1A,
ANKS4B, ANLN, ANO10, ANO3, ANO6, ANO8, ANP32B, ANP32E, ANXA10, ANXA11, ANXA2, ANXA9, AOC2, AOC4P, AOPEP, AP000347.2, AP000769.2, AP001025.1, AP001107.5, AP001160.3, AP001267.1, AP001432.1, AP001439.1, AP001453.1, AP001496.2,
AP001880.2, AP001893.3, AP001972.4, AP002761.2, AP002761.4, AP003068.1, AP003119.1, AP003119.3, AP003128.1, AP003306.1, AP003396.3, AP003419.3, AP005120.1, AP005137.2, AP005203.1, AP005329.3, AP1AR, AP1B1, AP1S1, AP2A2, AP2B1, AP3B1, AP3B2, AP3M2, AP3S2,
AP4B1-AS1, AP4E1, AP5B1, AP5M1, APAF1, APBA1, APBB1, APBB2, APEH, API5, APIP, APLP2, APMAP, APOA1, APOA2, APOA5, APOB, APOBEC3B, APOBEC3C, APOBEC3D, APOC2, APOC3, APOF, APOH, APOL1,
APOL2, APOL6, APOLD1, APOO, APP, APP-DT, APPBP2, AQP10, AQP3, ARB2A, AREL1, ARF3, ARF6, ARFGAP1, ARFGEF3, ARFIP2, ARFRP1, ARG1, ARHGAP1, ARHGAP11A, ARHGAP11B-DT, ARHGAP12, ARHGAP18, ARHGAP22, ARHGAP24,
ARHGAP26, ARHGAP29, ARHGAP32, ARHGAP33, ARHGAP4, ARHGAP40, ARHGAP45, ARHGDIA, ARHGEF1, ARHGEF11, ARHGEF12, ARHGEF16, ARHGEF17, ARHGEF17-AS1, ARHGEF18, ARHGEF2, ARHGEF26-AS1, ARHGEF28, ARHGEF3, ARHGEF37, ARHGEF39, ARID1A, ARID1B, ARID2, ARID3B,
ARID4A, ARID5B, ARIH2, ARL14EP, ARL15, ARL17A, ARL2, ARL2-SNX15, ARL2BP, ARL4A, ARL4D, ARL5B, ARL6IP1, ARL6IP4, ARL6IP5, ARL8B, ARMC5, ARMC9, ARNT, ARPC1B, ARPC2, ARPC3, ARRB1, ARRDC2, ARRDC3,
ARRDC3-AS1, ARRDC4, ARSB, ARSD, ARSF, ARSH, ART4, ARVCF, ARX, AS3MT, ASAH1, ASB1, ASB16-AS1, ASB6, ASCC2, ASF1A, ASGR1, ASGR2, ASH1L, ASIC3, ASL, ASNS, ASPH, ASPHD1, ASPSCR1,
ASTE1, ASXL1, ASXL2, ATAD1, ATAD2, ATAD2B, ATAD3A, ATAD5, ATF1, ATF3, ATF5, ATF6, ATF6-DT, ATF7, ATF7-NPFF, ATF7IP, ATF7IP2, ATG13, ATG14, ATG16L1, ATG16L2, ATG3, ATG4B, ATIC, ATL1,
ATMIN, ATN1, ATOH8, ATOSB, ATOX1, ATP11A, ATP13A3, ATP13A4, ATP1A1-AS1, ATP1B1, ATP23, ATP2A2, ATP2B4, ATP2C1, ATP5F1A, ATP5F1D, ATP5MC1, ATP5MC2, ATP5MC3, ATP5MF, ATP5MF-PTCD1, ATP5MG, ATP5MK, ATP5PF, ATP6AP2,
ATP6V0A1, ATP6V0B, ATP6V0CP3, ATP6V0D1, ATP6V0D1-DT, ATP6V0E1, ATP6V0E1P1, ATP6V0E2, ATP6V1B2, ATP6V1C1, ATP6V1G2, ATP6V1G2-DDX39B, ATP7A, ATP7B, ATP9B, ATPAF2, ATPSCKMT, ATR, ATRN, ATRX, ATXN1, ATXN2L, ATXN7L1, ATXN7L3, AUNIP,
AUP1, AURKA, AURKAIP1, AURKB, AUTS2, AVIL, AVPI1, AXIN2, AXL, AZGP1, AZGP1P2, B3GALNT2, B3GALT6, B3GALT9, B3GAT3, B3GNT2, B4GALNT1, B4GALT3, B4GALT4, B4GALT5, BAALC, BACE1, BACH2, BAG3, BAG5,
BAG6, BAHCC1, BAIAP2, BAIAP2-DT, BAK1, BAMBI, BANF1, BANP, BAP1, BARHL1, BATF, BATF2, BAX, BAZ1A-AS1, BAZ1B, BAZ2A, BAZ2B, BBC3, BBOX1, BBS4, BBX, BCAM, BCAN-AS2, BCAP31, BCAR1,
BCAR3, BCAS1, BCAS4, BCAT1, BCDIN3D, BCDIN3D-AS1, BCKDK, BCL11B, BCL2L11, BCL2L14, BCL6, BCL6B, BCL7B, BCL7C, BCL9L, BCLAF1, BCO1, BCO2, BCOR, BCR, BCRP2, BCS1L, BCYRN1, BDH1, BDH2,
BDP1, BECN1, BEND6, BET1L, BFAR, BFSP1, BHLHA15, BHLHE40, BICD1, BICDL1, BICDL2, BICRA, BICRA-AS2, BICRAL, BIN1, BIRC2, BIRC6, BIVM, BKGD, BLOC1S4, BLOC1S5, BLOC1S5-TXNDC5, BLTP3B-DT, BMERB1, BMF,
BMI1, BMP2K, BMP2K-DT, BMP4, BMPR1A, BMS1, BMS1P1, BMS1P4, BMS1P4-AGAP5, BNIP1, BNIP3, BOD1L1, BORCS5, BORCS7, BORCS8, BPHL, BPIFA4P, BPIFB1, BPIFB2, BPTF, BRAP, BRCA1, BRD2, BRD9P1, BRF2,
BRI3, BRIX1, BRK1, BRME1, BRMS1, BROX, BRSK2, BRWD1, BRWD3, BSDC1, BSG, BSN-DT, BTAF1, BTBD1, BTBD10, BTBD16, BTBD18, BTBD19, BTBD3, BTG1, BTG3, BUD13, BUD13-DT, BX284668.6, BX323046.1,
BZW1, BZW1-AS1, C10orf88, C11orf24, C11orf52, C11orf68, C12orf43, C12orf57, C12orf76, C15orf40, C16orf46, C18orf32, C19orf12, C19orf47, C19orf53, C19orf73, C1D, C1GALT1, C1orf105, C1orf116, C1orf210, C1orf220, C1orf35, C1orf53, C1orf56,
C1RL, C1S, C2, C20orf96, C2CD2, C2CD4A, C2CD5, C2orf76, C3, C3orf36, C3orf52, C4BPA, C4BPB, C5, C5orf15, C5orf24, C5orf63, C6orf120, C6orf132, C6orf47, C6orf52, C6orf62, C6orf89, C8A, C8B,
C8orf33, C8orf82, C9orf163, C9orf43, C9orf72, C9orf85, CA2, CA5A, CA8, CAB39, CAB39L, CABIN1, CABLES1, CABLES2, CABP1-DT, CACNA1D, CACNA2D4, CACNB3, CACUL1, CADM1, CADM2, CADPS, CAGE1, CALB1, CALD1,
CALHM4, CALM1, CALML4, CAMK2B, CAMK2D, CAMK2N1, CAMLG, CAMSAP3, CAMTA1, CANX, CAP2, CAPG, CAPN10, CAPN2, CAPN5, CAPN7, CAPRIN2, CAPS2, CAPZA2, CARD10, CARD14, CARD16, CARD19, CARD8, CARM1,
CARMIL2, CASC11, CASD1, CASKIN1, CASKIN2, CASP2, CASP4, CASP8, CASP9, CASTOR2, CASTOR3P, CASZ1, CATIP, CATSPERB, CATSPERD, CATSPERG, CAVIN2, CBFA2T2, CBFB, CBLC, CBLN3, CBR1, CBS, CBX2, CBX4,
CBY1, CC2D1A, CCAR1, CCAR2, CCDC102B, CCDC107, CCDC116, CCDC12, CCDC126, CCDC13, CCDC13-AS1, CCDC134, CCDC138, CCDC14, CCDC142, CCDC144NL, CCDC149, CCDC159, CCDC163, CCDC170, CCDC18, CCDC183, CCDC191, CCDC192, CCDC198,
CCDC24, CCDC25, CCDC34, CCDC40, CCDC47, CCDC57, CCDC63, CCDC68, CCDC83, CCDC85A, CCDC86, CCDC88A, CCDC92B, CCDC9B, CCHCR1, CCL16, CCL20, CCN1, CCN2, CCNA2, CCNB1, CCNB1IP1, CCNC, CCND1, CCNDBP1,
CCNE2, CCNF, CCNG1, CCNG2, CCNH, CCNJ, CCNL1, CCNT2, CCNYL1, CCPG1, CCR10, CCT2, CCT5, CCT6A, CCT7P2, CCT8, CCZ1, CCZ1B, CD22, CD274, CD2BP2, CD320, CD37, CD55, CD68,
CD70, CD72, CD86, CD8A, CD99, CDC14B, CDC16, CDC23, CDC25C, CDC26, CDC37L1, CDC37L1-DT, CDC42, CDC42EP1, CDC42EP4, CDC42SE1, CDC50A, CDC6, CDC73, CDCA2, CDCA5, CDCA7, CDCA8, CDH2, CDH24,
CDHR2, CDIP1, CDIPT, CDIPTOSP, CDK11A, CDK11B, CDK12, CDK19, CDK2, CDK2AP1, CDK3, CDK4, CDK5, CDK5R1, CDK5RAP1, CDK5RAP2, CDK5RAP3, CDK6, CDK6-AS1, CDK7, CDK9, CDKL4, CDKN1A, CDKN1B, CDKN2A,
CDKN2AIP, CDKN2C, CDKN2D, CDON, CDPF1, CDRT15P3, CDS2, CDV3, CDYL, CDYL-AS1, CEACAM1, CEACAM16-AS1, CEBPA, CEBPA-DT, CEBPB, CEBPB-AS1, CEBPD, CEBPZ, CELF1, CELSR1, CELSR3, CEMP1, CENATAC, CENPA, CENPH,
CENPQ, CENPS, CENPS-CORT, CENPT, CENPU, CENPX, CEP112, CEP120, CEP126, CEP15, CEP170, CEP170B, CEP295, CEP41, CEP57, CEP63, CEP68, CEP76, CEP78, CEPT1, CERS4, CERS5, CERS6, CERT1, CES2,
CES3, CETN3, CETN3-AS1, CFAP126, CFAP20, CFAP210, CFAP221, CFAP36, CFAP52, CFAP61, CFAP65, CFAP65-AS1, CFAP68, CFAP69, CFAP74, CFAP97P1, CFB, CFDP1, CFI, CFL1, CFL1P1, CFLAR, CGB2, CGN, CGRRF1,
CHAMP1, CHCHD1, CHCT1, CHD1L, CHD2, CHD4, CHD6, CHD8, CHD9, CHD9NB, CHDH, CHEK1, CHEK2, CHI3L2, CHIAP1, CHID1, CHILL1, CHKA, CHKB, CHKB-CPT1B, CHKB-DT, CHLSN, CHMP1B, CHMP4B, CHN2,
CHP1, CHPF, CHPF2, CHPT1, CHRAC1, CHRNB2, CHRNB4, CHST13, CHST15, CHST9, CHSY1, CHTOP, CHUK, CIAO2B, CIAPIN1, CIB2, CIDEC, CIDECP1, CILP, CIMIP2C, CIMIP7, CINP, CIPC, CIRBP, CISD1,
CISD2, CISD3, CISH, CITED2, CKAP5, CKLF, CKLF-CMTM1, CKS1B, CLASP1, CLASP2, CLASRP, CLBA1, CLCC1, CLCF1, CLCN7, CLDN10, CLDN11, CLDN14, CLDN14-AS1, CLDN4, CLDN7, CLDND1, CLEC16A, CLGN, CLIC1,
CLIC4, CLIP1, CLIP2, CLK1, CLK2, CLK3, CLK4, CLN6, CLN8, CLN8-AS1, CLNS1A, CLOCK, CLP1, CLPB, CLSTN1, CLTB, CLU, CLUH, CLUL1, CLVS1, CMC1, CMC2, CMTM3, CMTM8, CMTR2,
CNBD2, CNBP, CNGA1, CNIH1, CNIH2, CNIH3, CNIH4, CNKSR3, CNNM2, CNOT10, CNOT4, CNOT6, CNOT6L, CNOT8, CNOT9, CNP, CNPPD1, CNPY4, CNST, CNTNAP1, CNTNAP5, CNTNAP5-DT, CNTRL, COA1, COA5,
COA8, COASY, COBLL1, COG1, COG2, COG3, COIL, COL16A1, COL18A1-AS2, COL27A1, COL4A3, COL6A4P1, COL9A3, COLEC11, COMMD1, COMMD2, COMMD4, COMMD6, COMMD8, COMMD9, COMT, COMTD1, COPA, COPB1, COPG1,
COPRS, COPS2, COPS4, COPS5, COPS6, COPS7A, COPS7B, COPS8, COPS8-DT, COPS9, COQ5, COQ8B, COQ9, CORO1B, CORO2A, CORO7, CORO7-PAM16, COTL1, COX10, COX10-DT, COX16, COX18, COX20, COX4I1, COX6B1,
COX6CP7, COX7A2, COX7A2L, CP, CPAP, CPB2, CPB2-AS1, CPD, CPE, CPEB3, CPED1, CPLX2, CPN2, CPNE8, CPOX, CPPED1, CPSF2, CPSF4, CPSF6, CPSF7, CPT2, CRACD, CRADD, CRAMP1, CRB1,
CRBN, CRCP, CREB3L4, CREB5, CREBBP, CREBL2, CREBRF, CREBZF, CRELD1, CREM, CRIM1, CRIM1-DT, CRIP3, CRIPT, CRIPTO, CRK, CRKL, CRLF3, CRLS1, CRTC2, CRYBB2P1, CRYBG1, CRYBG3, CRYGC, CRYM,
CRYZ, CRYZL1, CRYZL2P, CRYZL2P-SEC16B, CSAD, CSF3, CSGALNACT1-AS1, CSK, CSNK1A1, CSNK1D, CSNK1E, CSNK1G1, CSNK1G2, CSNK1G3, CSNK2A1, CSPP1, CSRNP2, CSRNP3, CST3, CST5, CST9, CSTF1, CSTPP1, CT70, CTCF,
CTDSP1, CTDSP2, CTDSPL, CTIF, CTNNA1, CTNNA1-AS1, CTNNB1, CTNNBL1, CTNND1, CTNND2, CTR9, CTSA, CTSB, CTSC, CTSD, CTSH, CTTN, CTTNBP2, CTU1, CTU2, CTXN2, CUEDC1, CUEDC2, CUL3, CUL4A,
CUL4B, CUL7, CUL9, CUTA, CUX1, CWC22, CWC25, CWF19L1, CWF19L2, CXCL12, CXCL13, CXCL17, CXCL2, CXCL8, CXXC1, CXXC5, CYB5A, CYB5D2, CYB5R3, CYB5R4, CYB5R5, CYGB, CYP17A1, CYP19A1, CYP20A1,
CYP27A1, CYP2E1, CYP2U1-AS1, CYP3A43, CYP4A11, CYP4F11, CYP4F12, CYP4F3, CYP4F8, CYP4X1, CYP7A1, CYP8B1, CYREN, CYRIA, CYSTM1, CYTH1, CYTH2, CZIB, CZIB-DT, DAAM1, DAB1, DAB2IP, DAGLB, DALRD3, DAO,
DAP-DT, DAPK2, DAZAP1, DBF4P2, DBF4P3, DBI, DBNL, DBP, DBT, DCAF11, DCAF13, DCAF5, DCAF8, DCAKD, DCBLD2, DCDC1, DCDC2, DCHS2, DCK, DCLK3, DCLRE1C, DCP1A, DCPH1, DCTD, DCTN4,
DCUN1D4, DCUN1D5, DDB1, DDB2, DDC, DDHD1, DDHD1-DT, DDI2, DDIAS, DDIT4, DDIT4-AS1, DDO, DDR1, DDX1, DDX10, DDX11L10, DDX11L5, DDX18, DDX19A, DDX19A-DT, DDX24, DDX27, DDX39A, DDX3X, DDX41,
DDX42, DDX46, DDX47, DDX51, DDX55, DDX56, DDX59, DDX59-AS1, DEAF1, DECR2, DEDD2, DEF6, DEFB1, DEFB121, DELE1, DENND10, DENND1C, DENND2B, DENND3, DENND4A, DENND4B, DENND5B-AS1, DENR, DEPDC7, DEPP1,
DET1, DFFA, DGAT1, DGAT2, DGCR6L, DGCR8, DGKA, DGKD, DGKG, DGKZ, DGUOK, DHDDS, DHODH, DHPS, DHRS12, DHRS13, DHRS2, DHRS3, DHRS4-AS1, DHRS4L2, DHTKD1, DHX15, DHX16, DHX33, DHX36,
DHX37, DHX8, DIABLO, DIAPH1, DIDO1, DIMT1, DIO2, DIP2B, DIP2C-AS1, DIS3L2, DISC1, DIXDC1, DKK1, DKKL1, DLC1, DLEU2, DLG5, DLGAP1-AS6, DLGAP4, DLGAP4-AS1, DLX6, DMAC2L, DMAP1, DMD, DMGDH,
DMKN, DMTN, DMXL1, DNAAF1, DNAAF19, DNAAF3, DNAAF4, DNAAF4-CCPG1, DNAAF5, DNAH11, DNAH14, DNAH2, DNAJB1, DNAJB11, DNAJB12, DNAJB13, DNAJB2, DNAJB6, DNAJC10, DNAJC12, DNAJC16, DNAJC2, DNAJC27, DNAJC27-AS1, DNAJC6,
DNAJC7, DNAJC8, DNAL4, DNASE1, DNER, DNLZ, DNM3, DNMT1, DNMT3A, DNPEP, DNPH1, DNTTIP1, DOCK4, DOCK6, DOK4, DOLK, DOP1A, DOP1B, DOT1L, DPH1, DPH5, DPH5-DT, DPH7, DPM2, DPP4,
DPP8, DPP9, DPY19L1, DPY30, DPYSL4, DQX1, DR1, DRAM1, DRAP1, DRC12, DRC2, DRC4, DRC7, DRC9, DRG1, DRG2, DSCC1, DSCR9, DSE, DSEL-AS1, DSG1-AS1, DSP, DSP-AS1, DST, DSTN,
DTD2, DTNA, DTWD2, DTX4, DTYMK, DUS1L, DUS2, DUSP1, DUSP11, DUSP16, DUSP3, DUSP6, DUSP7, DUSP8, DUSP9, DUT, DVL1, DVL2, DYNC1LI1, DYNC2I1, DYNC2I2, DYNLL1, DYNLRB2, DYNLT2, DYNLT4,
DYRK3, DZIP1, E2F1, E2F2, E2F3, E2F5, E2F6, EAPP, EARS2, EBAG9, EBF4, EBLN3P, EBNA1BP2, EBPL, ECE2, ECH1, ECHDC1, ECHDC2, ECI1, ECPAS, ECT2, EDC3, EDC4, EDDM13, EDEM1,
EEA1, EEF1A1, EEF1A1P23, EEF1A1P45, EEF1AKMT3, EEF1B2, EEF1D, EEF2K, EEFSEC, EEIG1, EEPD1, EFCAB12, EFCAB13, EFCAB14, EFEMP2, EFHB, EFHC1, EFHD1, EFL1, EFNA1, EFR3B, EFTUD2, EGLN2, EGOT, EGR2,
EGR3, EHBP1, EHD1, EHD2, EHHADH, EHMT1, EI24, EIF1AD, EIF1AX, EIF2AK4, EIF2B1, EIF2B3, EIF2B4, EIF2B5, EIF2D, EIF2S3, EIF3D, EIF3E, EIF3F, EIF3G, EIF3H, EIF3I, EIF3M, EIF4A1, EIF4A3,
EIF4E2, EIF4EBP2, EIF4EBP3, EIF4G3, EIF5A2, EIF5B, EIPR1, ELAC1, ELAVL1, ELF1, ELF2, ELF3, ELK3, ELL, ELL2, ELL3, ELMO1-AS1, ELMO2P1, ELMOD3, ELOA-AS1, ELOVL1, ELOVL6, ELP1, ELP3, EMC1,
EMC1-AS1, EMC2, EMC7, EMC8, EMG1, EMG1-1, EMID1, EMILIN2, EML1, EML2, EML6, EMP2, ENAH, ENC1, ENDOG, ENDOV, ENGASE, ENHO, ENKD1, ENKUR, ENO1, ENO3, ENOPH1, ENPP3, ENSG00000064489,
ENSG00000105793, ENSG00000111671, ENSG00000111850, ENSG00000114374, ENSG00000115239, ENSG00000120709, ENSG00000124224, ENSG00000124593, ENSG00000126861, ENSG00000139323, ENSG00000140650, ENSG00000141979, ENSG00000142539, ENSG00000144455, ENSG00000146147, ENSG00000151327, ENSG00000152926, ENSG00000154874, ENSG00000156273, ENSG00000158169, ENSG00000159216, ENSG00000162840, ENSG00000164616, ENSG00000166848, ENSG00000167774,
ENSG00000167807, ENSG00000168852, ENSG00000169093, ENSG00000170919, ENSG00000172014, ENSG00000174840, ENSG00000176124, ENSG00000176654, ENSG00000176700, ENSG00000177337, ENSG00000179362, ENSG00000180189, ENSG00000181135, ENSG00000181222, ENSG00000181741, ENSG00000182621, ENSG00000184220, ENSG00000185168, ENSG00000186184, ENSG00000186369, ENSG00000186448, ENSG00000186854, ENSG00000187534, ENSG00000188850, ENSG00000196295,
ENSG00000196605, ENSG00000196741, ENSG00000196826, ENSG00000197099, ENSG00000197182, ENSG00000197536, ENSG00000197670, ENSG00000197943, ENSG00000198211, ENSG00000198948, ENSG00000200084, ENSG00000202360, ENSG00000203441, ENSG00000203497, ENSG00000203546, ENSG00000203706, ENSG00000203804, ENSG00000204060, ENSG00000204121, ENSG00000204422, ENSG00000205682, ENSG00000205794, ENSG00000206417, ENSG00000206828, ENSG00000213014,
ENSG00000213061, ENSG00000213149, ENSG00000213160, ENSG00000213204, ENSG00000213486, ENSG00000213888, ENSG00000213946, ENSG00000214265, ENSG00000214646, ENSG00000214900, ENSG00000215110, ENSG00000215154, ENSG00000215158, ENSG00000215409, ENSG00000215447, ENSG00000215483, ENSG00000215790, ENSG00000215878, ENSG00000218175, ENSG00000218363, ENSG00000218617, ENSG00000220378, ENSG00000220412, ENSG00000220804, ENSG00000221990,
ENSG00000223398, ENSG00000223503, ENSG00000223508, ENSG00000223635, ENSG00000223734, ENSG00000223745, ENSG00000223768, ENSG00000223935, ENSG00000224032, ENSG00000224043, ENSG00000224086, ENSG00000224093, ENSG00000224366, ENSG00000224467, ENSG00000224579, ENSG00000224647, ENSG00000224897, ENSG00000224916, ENSG00000225076, ENSG00000225138, ENSG00000225297, ENSG00000225442, ENSG00000225446, ENSG00000225506, ENSG00000225511,
ENSG00000225640, ENSG00000225650, ENSG00000225728, ENSG00000225760, ENSG00000225806, ENSG00000225880, ENSG00000225969, ENSG00000226239, ENSG00000226242, ENSG00000226314, ENSG00000226355, ENSG00000226435, ENSG00000226580, ENSG00000226819, ENSG00000226968, ENSG00000227014, ENSG00000227028, ENSG00000227036, ENSG00000227110, ENSG00000227175, ENSG00000227262, ENSG00000227482, ENSG00000227492, ENSG00000227540, ENSG00000227589,
ENSG00000227702, ENSG00000227722, ENSG00000227775, ENSG00000227790, ENSG00000227946, ENSG00000228201, ENSG00000228265, ENSG00000228274, ENSG00000228288, ENSG00000228327, ENSG00000228350, ENSG00000228432, ENSG00000228616, ENSG00000228624, ENSG00000228700, ENSG00000228782, ENSG00000228801, ENSG00000228816, ENSG00000228835, ENSG00000228839, ENSG00000228903, ENSG00000228933, ENSG00000229068, ENSG00000229143, ENSG00000229155,
ENSG00000229167, ENSG00000229388, ENSG00000229498, ENSG00000229582, ENSG00000229666, ENSG00000229906, ENSG00000229931, ENSG00000229947, ENSG00000230021, ENSG00000230046, ENSG00000230121, ENSG00000230201, ENSG00000230310, ENSG00000230337, ENSG00000230385, ENSG00000230434, ENSG00000230438, ENSG00000230530, ENSG00000230555, ENSG00000230570, ENSG00000230641, ENSG00000230647, ENSG00000230658, ENSG00000230731, ENSG00000230952,
ENSG00000231113, ENSG00000231170, ENSG00000231187, ENSG00000231188, ENSG00000231196, ENSG00000231207, ENSG00000231643, ENSG00000231703, ENSG00000231840, ENSG00000231856, ENSG00000231988, ENSG00000232334, ENSG00000232445, ENSG00000232504, ENSG00000232546, ENSG00000232663, ENSG00000232874, ENSG00000232909, ENSG00000233038, ENSG00000233058, ENSG00000233098, ENSG00000233255, ENSG00000233396, ENSG00000233492, ENSG00000233509,
ENSG00000233672, ENSG00000233780, ENSG00000234535, ENSG00000234568, ENSG00000234678, ENSG00000234690, ENSG00000234811, ENSG00000234997, ENSG00000235020, ENSG00000235308, ENSG00000235494, ENSG00000235606, ENSG00000235763, ENSG00000235790, ENSG00000235822, ENSG00000235911, ENSG00000235944, ENSG00000236008, ENSG00000236053, ENSG00000236168, ENSG00000236200, ENSG00000236318, ENSG00000236591, ENSG00000236603, ENSG00000236751,
ENSG00000236816, ENSG00000237021, ENSG00000237027, ENSG00000237154, ENSG00000237265, ENSG00000237436, ENSG00000237494, ENSG00000237601, ENSG00000237831, ENSG00000237854, ENSG00000237945, ENSG00000238085, ENSG00000238123, ENSG00000238150, ENSG00000238164, ENSG00000238166, ENSG00000238287, ENSG00000238290, ENSG00000239280, ENSG00000240216, ENSG00000240992, ENSG00000241146, ENSG00000241295, ENSG00000241907, ENSG00000241990,
ENSG00000242073, ENSG00000242136, ENSG00000242154, ENSG00000242198, ENSG00000242797, ENSG00000243024, ENSG00000243044, ENSG00000243225, ENSG00000243243, ENSG00000243328, ENSG00000243583, ENSG00000243694, ENSG00000244167, ENSG00000244255, ENSG00000244301, ENSG00000244480, ENSG00000244513, ENSG00000244619, ENSG00000245059, ENSG00000245281, ENSG00000245322, ENSG00000245552, ENSG00000245750, ENSG00000245904, ENSG00000245958,
ENSG00000246334, ENSG00000246889, ENSG00000247199, ENSG00000247317, ENSG00000247324, ENSG00000247844, ENSG00000248227, ENSG00000248461, ENSG00000248503, ENSG00000248538, ENSG00000248740, ENSG00000248821, ENSG00000248916, ENSG00000248925, ENSG00000249069, ENSG00000249085, ENSG00000249175, ENSG00000249262, ENSG00000249472, ENSG00000249494, ENSG00000249540, ENSG00000249572, ENSG00000249661, ENSG00000249673, ENSG00000249740,
ENSG00000250061, ENSG00000250244, ENSG00000250264, ENSG00000250282, ENSG00000250362, ENSG00000250678, ENSG00000250770, ENSG00000250999, ENSG00000251026, ENSG00000251131, ENSG00000251151, ENSG00000251161, ENSG00000251184, ENSG00000251298, ENSG00000251396, ENSG00000251516, ENSG00000251526, ENSG00000251614, ENSG00000251675, ENSG00000251685, ENSG00000252192, ENSG00000252409, ENSG00000253047, ENSG00000253196, ENSG00000253257

Factor: SOX5 (SRY-box transcription factor 5)
